Organism: Xenopus tropicalis
Source: Gene Ontology annotations
Aspect: molecular function
Evidence codes: IBA biological aspect of ancestor

Genes annotated directly (1):
- csf1r: enables, IBA

GO term: macrophage colony-stimulating factor receptor activity
Combining with macrophage colony-stimulating factor (M-CSF) receptor ligand and transmitting the signal from one side of the membrane to the other to initiate a change in cell activity by catalysis of the reaction: ATP + a protein-L-tyrosine = ADP + a protein-L-tyrosine phosphate.
Identifier: GO:0005011
Synonyms: M-CSF receptor activity; macrophage colony stimulating factor receptor activity
Parent terms: is a transmembrane receptor protein tyrosine kinase activity
